in situ carcinoma
Homo sapiens, Alliance of Genome Resources disease annotations

A carcinoma that is an early development defined by the absence of invasion of surrounding tissues.

Identifier: DOID:8719
Synonyms: Intraepithelial Carcinoma; Intraepithelial Neoplasm; Intraepithelial Neoplasms; Preinvasive Carcinoma
Parent terms: is a pre-malignant neoplasm; is a carcinoma
Child terms with annotated genes: oral cavity carcinoma in situ (1); adenocarcinoma in situ (1); prostate carcinoma in situ (36); breast carcinoma in situ (48); uterus carcinoma in situ (48)
Evidence codes: IAGP association of genotype and phenotype; IDA direct assay; IEA electronic annotation; IEP expression pattern

Associated genes (25):
- AKT1 (AKT serine/threonine kinase 1): marker, IEP PMID:16341149
- ALOX5 (arachidonate 5-lipoxygenase): marker, IEP PMID:16024599
- ALPL (alkaline phosphatase, biomineralization associated): marker, IEP PMID:10547581
- ANGPT1 (angiopoietin 1): marker via orthology, IEA based on Angpt1 (Rno)
- CASP1 (caspase 1): marker, IEP PMID:17375183
- CCNB1 (cyclin B1): marker, IEP PMID:12610511
- CDKN2A (cyclin dependent kinase inhibitor 2A): marker, IEP PMID:18234280
- CTNNB1 (catenin beta 1): marker, IEP PMID:9496256
- ESR1 (estrogen receptor 1): marker, IEP PMID:17924141
- ESR2 (estrogen receptor 2): marker, IEP PMID:17924141
- IGF2R (insulin like growth factor 2 receptor): implicated, IAGP PMID:8649861
- IGFBP6 (insulin like growth factor binding protein 6): marker, IEP PMID:15123780
- MKI67 (marker of proliferation Ki-67): marker, IEP PMID:20350215
- PDGFRA (platelet derived growth factor receptor alpha): marker, IEP PMID:8610136
- PDPN (podoplanin): marker, IEP PMID:16736189
- POU5F1 (POU class 5 homeobox 1): marker, IEP PMID:17996359
- PTEN (phosphatase and tensin homolog): marker, IEP PMID:17349568
- PTGES (prostaglandin E synthase): marker, IEP PMID:14499677; IEP PMID:14871981
- PTGS2 (prostaglandin-endoperoxide synthase 2): marker, IEP PMID:18617777
- RB1 (RB transcriptional corepressor 1): marker, IEP PMID:12754735
- RUNX3 (RUNX family transcription factor 3): implicated, IDA PMID:19763613
- SFN (stratifin): marker, IEP PMID:11896620
- SFRP1 (secreted frizzled related protein 1): marker, IEP PMID:15123780
- XRCC1 (X-ray repair cross complementing 1): implicated via orthology, IEA based on Xrcc1 (Rno)
- ZNF354A (zinc finger protein 354A): marker, IEP PMID:9788609

Further genes annotated to more specific terms (104):
- CDK4 (cyclin dependent kinase 4)
- PTK2 (protein tyrosine kinase 2)
- CYP19A1 (cytochrome P450 family 19 subfamily A member 1)
- RXRA (retinoid X receptor alpha)
- STAT3 (signal transducer and activator of transcription 3)
- NUF2 (NUF2 component of NDC80 kinetochore complex)
- HOXB13 (homeobox B13)
- MAP2K7 (mitogen-activated protein kinase kinase 7)
- FLT1 (fms related receptor tyrosine kinase 1)
- CCND1 (cyclin D1)
- GSTP1 (glutathione S-transferase pi 1)
- NOTCH4 (notch receptor 4)
- TYMP (thymidine phosphorylase)
- CCNE1 (cyclin E1)
- BTG2 (BTG anti-proliferation factor 2)
- KLK10 (kallikrein related peptidase 10)
- SMAD4 (SMAD family member 4)
- FANCF (FA complementation group F)
- MAP2K6 (mitogen-activated protein kinase kinase 6)
- MAP2K4 (mitogen-activated protein kinase kinase 4)
- TP53 (tumor protein p53)
- STAT5A (signal transducer and activator of transcription 5A)
- VEGFA (vascular endothelial growth factor A)
- FGF8 (fibroblast growth factor 8)
- ATM (ATM serine/threonine kinase)
- IGFBP3 (insulin like growth factor binding protein 3)
- TOP2A (DNA topoisomerase II alpha)
- CSF1R (colony stimulating factor 1 receptor)
- FZD4 (frizzled class receptor 4)
- FOSL1 (FOS like 1, AP-1 transcription factor subunit)
- AKR1C3 (aldo-keto reductase family 1 member C3)
- MSH2 (mutS homolog 2)
- IL1B (interleukin 1 beta)
- SOCS2 (suppressor of cytokine signaling 2)
- SOCS1 (suppressor of cytokine signaling 1)
- PRSS8 (serine protease 8)
- IGF1 (insulin like growth factor 1)
- AURKB (aurora kinase B)
- CDKN2B (cyclin dependent kinase inhibitor 2B)
- AURKA (aurora kinase A)
- HDAC1 (histone deacetylase 1)
- SOCS3 (suppressor of cytokine signaling 3)
- SLC30A4 (solute carrier family 30 member 4)
- FGF6 (fibroblast growth factor 6)
- CREB3L4 (cAMP responsive element binding protein 3 like 4)
- CARM1 (coactivator associated arginine methyltransferase 1)
- TLR9 (toll like receptor 9)
- MLH1 (mutL homolog 1)
- ERBB4 (erb-b2 receptor tyrosine kinase 4)
- ADAM9 (ADAM metallopeptidase domain 9)
- MIR21 (microRNA 21)
- MMP2 (matrix metallopeptidase 2)
- CASP6 (caspase 6)
- BCL2 (BCL2 apoptosis regulator)
- CD46 (CD46 molecule)
- ERBB3 (erb-b2 receptor tyrosine kinase 3)
- CTNNA1 (catenin alpha 1)
- TERT (telomerase reverse transcriptase)
- HDAC6 (histone deacetylase 6)
- SRC (SRC proto-oncogene, non-receptor tyrosine kinase)
- CDKN1A (cyclin dependent kinase inhibitor 1A)
- BIRC5 (baculoviral IAP repeat containing 5)
- PRKCA (protein kinase C alpha)
- CDH1 (cadherin 1)
- HLA-DRB1 (major histocompatibility complex, class II, DR beta 1)
- AREG (amphiregulin)
- PDCD1 (programmed cell death 1)
- ST14 (ST14 transmembrane serine protease matriptase)
- TIMP4 (TIMP metallopeptidase inhibitor 4)
- TP73 (tumor protein p73)
- TP63 (tumor protein p63)
- AR (androgen receptor)
- HIF1A (hypoxia inducible factor 1 subunit alpha)
- HDAC2 (histone deacetylase 2)
- CCND2 (cyclin D2)
- TIMP2 (TIMP metallopeptidase inhibitor 2)
- BNIP3 (BCL2 interacting protein 3)
- ANXA1 (annexin A1)
- ERBB2 (erb-b2 receptor tyrosine kinase 2)
- FASLG (Fas ligand)
- DLG1 (discs large MAGUK scaffold protein 1)
- PHB1 (prohibitin 1)
- CADM1 (cell adhesion molecule 1)
- XIAP (X-linked inhibitor of apoptosis)
- CD274 (CD274 molecule)
- BRCA1 (BRCA1 DNA repair associated)
- SRSF1 (serine and arginine rich splicing factor 1)
- THRB (thyroid hormone receptor beta)
- TERC (telomerase RNA component)
- SKP2 (S-phase kinase associated protein 2)
- LRP1 (LDL receptor related protein 1)
- MGP (matrix Gla protein)
- CDKN1B (cyclin dependent kinase inhibitor 1B)
- CCNG1 (cyclin G1)
- MMP9 (matrix metallopeptidase 9)
- APEX1 (apurinic/apyrimidinic endodeoxyribonuclease 1)
- ANG (angiogenin)
- AMACR (alpha-methylacyl-CoA racemase)
- PAK2 (p21 (RAC1) activated kinase 2)
- LEF1 (lymphoid enhancer binding factor 1)
- PGR (progesterone receptor)
- RELA (RELA proto-oncogene, NF-kB subunit)
- TFF1 (trefoil factor 1)
- BRCA2 (BRCA2 DNA repair associated)
